NONHSAG020715
Homo sapiens, miEAA, NPInter mature

microRNAs (6):
- hsa-miR-3681-3p
- hsa-miR-374b-3p
- hsa-miR-425-5p
- hsa-miR-216a-3p
- hsa-miR-374a-3p
- hsa-miR-27b-3p
